Organism: Danio rerio
Source: Gene Ontology annotations
Aspect: molecular function
Evidence codes: IBA biological aspect of ancestor; IEA electronic annotation; ISS sequence or structural similarity

Genes annotated directly (7):
- arsa: enables, IBA
- arsg: enables, IEA
- arsh: enables, IBA
- arsk: enables, IEA; ISS; IBA
- galns (galactosamine (N-acetyl)-6-sulfatase): enables, IBA
- sulf2a (sulfatase 2a): enables, IEA
- sulf2b (sulfatase 2b): enables, IEA

GO term: arylsulfatase activity
Catalysis of the reaction: a phenol sulfate + H2O = a phenol + sulfate.
Identifier: GO:0004065
Synonyms: arylsulphatase activity
Parent terms: is a sulfuric ester hydrolase activity
